Heart-L2-Atrial Cardiomyocyte
Homo sapiens, Enrichr library Azimuth 2023

Set type: marker genes of a cell type
Resource: https://azimuth.hubmapconsortium.org/

Genes (9):
- CMYA5 (cardiomyopathy associated 5)
- TTN (titin)
- MYH6 (myosin heavy chain 6)
- FGF12 (fibroblast growth factor 12)
- MYL7 (myosin light chain 7)
- ANKRD1 (ankyrin repeat domain 1)
- NPPA (natriuretic peptide A)
- ERBB4 (erb-b2 receptor tyrosine kinase 4)
- RYR2 (ryanodine receptor 2)
